Organism: Homo sapiens
Source: GenCC gene-disease validity submissions

Genes (1):
- SDHC (succinate dehydrogenase complex subunit C): strong (autosomal dominant, Ambry Genetics); strong (autosomal dominant, Labcorp Genetics (formerly Invitae)) PMID:12658451 PMID:15342702; definitive (autosomal dominant, G2P) PMID:11062460 PMID:12658451

Disease: pheochromocytoma/paraganglioma syndrome 3
Identifier: MONDO:0011544
